Organism: Homo sapiens
Source: miEAA, NPInter mature

microRNAs (14):
- hsa-miR-144-3p
- hsa-miR-2110
- hsa-miR-26a-1-3p
- hsa-miR-30c-1-3p
- hsa-miR-30c-2-3p
- hsa-miR-3150a-3p
- hsa-miR-3175
- hsa-miR-3187-3p
- hsa-miR-409-5p
- hsa-miR-4260
- hsa-miR-544a
- hsa-miR-582-3p
- hsa-miR-586
- hsa-miR-939-5p

microRNA set: WBP2NL
